# Ino80 complex

Organism: Aspergillus nidulans FGSC A4
Source: Gene Ontology annotations
Aspect: cellular component
Evidence codes: IBA biological aspect of ancestor; IEA electronic annotation

A multisubunit protein complex that contains the Ino80p ATPase; exhibits chromatin remodeling activity.

Genes annotated directly (2):
- ANIA_10408 (uncharacterized protein): part of, IEA
- acnA: part of, IEA

Genes annotated directly: part of, IBA; IEA (10):
ANIA_09100, ANIA_00083, rvb2, AN10560, rvb1, ANIA_02487, ANIA_06260, ANIA_05911, ANIA_02485, ino80

Identifier: GO:0031011
Synonyms: INO80 chromatin remodeling complex
Parent terms: is a INO80-type complex; part of nuclear chromosome
